RNA-binding protein and cell line: ILF3 K562
Species: Homo sapiens
Database: ENCODE eCLIP, as collected in the RBP Gene Set Collection v1.0
Content: genes whose RNA carries reproducible eCLIP peaks of the protein in the named cell line

Bound RNAs (1230):
ZMYM4, MYO9B, TBC1D5, GP6-AS1, RBM6, NOL9, SPRY4, CCNI, SRCAP, ZBTB34, FER, AZU1, SLC35A3, IDS, MRTFA, AUH, VWDE, EEA1, EXOSC10, SCHLAP1, ASL, SEMA4B, DHTKD1, SEC22B, PDLIM7,
MGC4859, UBAP2L, ROCK2, FBXO42, RYR1, EIF3L, NFATC2, STAG3L5P-PVRIG2P-PILRB, DNAJC7, PPAT, CHEK2, ATP13A3, ETFA, RAD51B, FAM230C, RBM25, NUFIP2, FARS2, SLC38A4-AS1, PLEKHM2, XPR1, SMC1A, SKI, NUCB1, NOL4L,
ZCCHC17, GET4, GABPB1-AS1, MCPH1-AS1, TDP1, IQSEC2, ADAM17, LINC01194, GABBR1, IFT25, EXOC3L4, UNK, PTGES3, XPO1, PKMYT1, MZF1, FAF1, EHD2, DFFA, MIR7-1, P2RX4, TYW1, CEP350, CYRIB, ABI1,
KDM5B, ARID4B, CIT, LINC00630, PSMD11, RFWD3, PKD1, TMEM91, SPATC1L, SKA2, NACC2, PIGG, HERC1, CLCN7, BTRC, NBPF11, TFRC, NFAT5, ZNF789, BIRC6, EIF4H, DAPK1, PAK2, ARAP1, PABIR2,
C2orf42, CSNK1A1, TIAM2, HSPA9, ANP32E, WDTC1, PARP12, SAMD4B, CDCA4, KDM2A, DNAJC9, UBE2E3, TBCE, GGA1, CCNY, XRCC2, CNN2, ZNF544, NUDT22, CFAP251, ARHGAP6, ABHD5, RPS8, RPS10-NUDT3, SYCP2L,
LRRC61, UBA1, NUDT3, TPST2, FANCD2, FAM20B, TGFB1, TANGO2, SND1, PPP2R5C, MIGA2, MIR548XHG, SHARPIN, LSM12, THRA, CEP20, STAG3L4, HNRNPM, IBTK, RABGEF1P1, PFKFB4, SESN2, SEPTIN1, ZBTB7A, NUP107,
CHFR, SLC7A8, CHMP3, MAP3K5, SLC25A16, FKBP8, CHD8, SMPD4BP, CALR, ARHGAP18, UBAP2, AMBRA1, TP53BP2, ATF7IP2, CCDC26, GNB1, TALDO1, SRP54, PWWP2A, DEK, PRKACA, ZDHHC9, PLCL1, LINC02456, AATF,
YJEFN3, USP22, PPP1R14C, AFG3L1P, WAS, DAZAP1, BLM, PUM1, ARF1, HECTD4, SH3GL1, ATAD5, TAOK1, CTCF, RABL6, SMYD3, CNOT4, C19orf84, BICD1, KLHL18, GSE1, UBE2B, DOT1L, PCBP2-OT1, ZGPAT,
LINC00963, CENPK, MKLN1, PARN, SPEN, THRAP3, PKD1P6, CERS5, TAF12, GTF3C2, C1orf159, CPSF1, POLR3K, NPIPA1, PHRF1, SLC30A5, TBC1D22A, ZNF800, SUOX, ST6GAL1, NCSTN, C8orf44, NGLY1, LRP8, MDM4,
SLC25A42, MARK3, BAZ2A, SAFB, NFATC3, ATL2, PTBP2, DDX39B, EXO1, MACROD1, RGS12, PRKCSH, SMARCA4, INPP5B, NDOR1, TRAK1, ARL15, PDIA3, DPP9, GTF2F2, PPP6R2, NBPF12, KLHDC4, ST7, BLVRB,
RNF111, ANKHD1, LINC03006, CCT8, NUP153, UBE2R2, LRBA, DHRS3, ARIH2, LIMD1, RBM14-RBM4, CCAR1, MCM9, MIB1, MON2, TNFSF9, UTP11, OSBPL3, LEPROT, DNMT3B, LINC00470, FBXL4, LMBR1, STIP1, ERBIN,
RAC1, APOO, ZNF587, MOCS1, AGAP3, MITF, LONP1, ENO1, ABCA7, GSDMB, LINC01088, H2AZ2, MAPK1, ZNF117, NCOA3, GRIPAP1, MOB3A, CNTNAP2, ZNF627, SLF2, PRR14L, POLG2, WARS1, ZNF195, TIMM50,
ZMYND8, VAMP2, ZNF529, PFKFB3, IL23R, RNFT2, NUP155, GOLPH3, HDGFL2, PRKDC, LINC01399, BUB1, NUP214, CLCC1, ACIN1, PSMB5, Y_RNA, ZNF83, AIG1, SYMPK, CUX1, GSPT1, PHF3, COQ4, PRR4,
HIF1A-AS3, ADAMTS14, CDC42SE2, PLIN3, TRAPPC9, STAT3, STRIP2, ACBD3, ADGRE5, AGPS, LINC01572, GSK3A, KLHL22, RCOR1, EIF2AK1, PSME3IP1, FLOT1, TTC3, GTF2F1, SS18L1, RHOBTB3, UBAP1, RBBP4, UBE2K, ATXN2L,
PCLAF, KIF20B, SLC1A5, MBNL1, ATP6V0D1-DT, LTBP4, YIF1B, RPS25, SLC35D4, SLC16A1-AS1, RNF24, NSD2, TNFRSF10A, ZNF551, TBL1XR1, PACS1, NFATC2IP, TATDN2, PLBD2, HIRA, XRCC6, SETX, CCNK, RASSF3, SRSF4,
HMGXB4, ATF5, RAVER1, RPS19, LINC00115, PKD1P6-NPIPP1, CREB3L2, WIPF3, DNA2, ZC3H15, SPECC1L-ADORA2A, LINC02476, UBXN4, TTLL3, KMT2D, GABPB2, CDK17, TBC1D14, RBM39, E4F1, YY1AP1, MPP1, CACNA1I, ATF2, HNRNPR,
CCNB1, CD2AP, SLC44A5, WASF2, ECH1, MAEA, FAM193A, SSBP3, MYL6, ANKFY1, LINC01169, SACK1D, P4HB, NDUFV3, CRK, B4GALT5, DDX3X, GIPR, SLC71A1, TMEM63A, NRSN2, ZNF609, KPNA6, PRKCB, NRDE2,
PLCXD1, FANCA, ZNF587B, OIP5-AS1, AFF1, MACF1, CAMK2N1, MPHOSPH9, NPM1, LIMS1, FN3K, PDZD8, ALG8, GOLGA4, MED15, SLC7A5, STAG2, CAB39, CPED1, SCARB1, INO80, STK24, ARHGAP19-SLIT1, GPATCH8, LEPR,
AARS1, GMCL1, GOSR1, PTGES3L-AARSD1, CDC42BPA, KDM6B, GNAQ, TTC7B, FIRRE, HIP1, RERE, IMMP2L, OLA1, MYB, SERGEF, RSKR, ASXL1, TXNRD2, PVT1, TNNT1, BRWD3, OAZ1, ZYG11A, PROCA1, FOXP1,
GPBP1, PRIMPOL, LINC02506, CAMSAP1, HSPD1, USF2, ENOSF1, RICTOR, PRKCA, IPO7, CHCHD3, MIIP, PRR12, PPT2-EGFL8, COPE, CYTOR, GNGT1, DROSHA, RCC1, GAB3, DEDD2, PCM1, RBCK1, PCBD2, MTCL2,
PFKP, EXOC4, PRRC2B, SMIM7, FLOT2, DNM1, APBA3, PIP5K1C, H2AC6, VPS13B, ACSS2, TRAPPC3, NUDC, LINC01418, PGPEP1, NDUFB7, MTHFD2, ZBTB41, RFX7, XIST, PPP2R5E, RBPJ, SLC3A2, CDC45, AKNAD1,
UCP2, PDCD6IP, PIK3CB, ZNF385A, MAP2K2, GAS6, BTAF1, ANKMY2, ARHGEF1, DDX19A, MRPL20-DT, TMEM18, KSR1, CNOT1, TLK1, MICALL2, KPNA1, JPT1, CYP2F2P, XPOT, DNAJC3, HIPK3, AKNA, BBS4, ZRANB3,
MINK1, GLRX3, ST3GAL3, BICRA, MATR3, TBL1X, LINC01029, UBE2L3, EIF4G2, SLC35F2, NBPF1, C6orf62, CTDNEP1, BCORL1, JUP, DLEU2, PRR11, MROH1, NSD3, PHF14, TRMT11, DUS2, PRAME, SPECC1L, RBL1,
PLOD1, HEPH, STEAP1B, UBE3D, TRIM27, SUGP2, NBAS, ANKRD17, TCF25, CRKL, DSCR10, DLK1, ZBTB35, SRRT, KNTC1, DHX15, RAB11FIP2, DNAJC11, GPI, YWHAE, MIR642A, SRPK2, ANKS1A, KDM3A, LINC01002,
USP34, CDYL, CLOCK, FGF13, INTS11, HOOK3, FAM157C, TMX2, RLF, EXTL2, FADS1, TFR2, SAR1A, ARID1A, ACACA, USP53, WDR59, CCDC144NL-AS1, SETD2, METTL25B, HBE1, KLHDC10, LRRC8D, NUP42, ANKRD11,
NMT1, MIR1273C, KCNC3, GTF2H3, R3HDM2, ZNRF1, TMEM50B, STIL, SENP2, NCOR1, TENT2, CBFA2T3, CR1L, GOLGA3, RBM5, AK6, CMIP, HELLPAR, B4GALT1, ZFPM2, RSBN1L, RCL1, POFUT4, PPP3CC, ANKHD1-EIF4EBP3,
ZNF444, ATP11A, MAFK, BORCS8-MEF2B, RFX3-DT, EIF4G3, HNRNPK, RRP36, RAB3GAP1, ZP3, TOP3B, SLC7A1, XPO5, GGT7, ABCB8, DLG4, HAPLN3, TYK2, TPX2, ST8SIA6, CEP85, CENPC, TK1, DDX10, MIR3667HG,
CASP9, LCOR, SRSF10, MSH5-SAPCD1, RABGAP1L, EPIC1, RARS2, XACT, HCG27, HDAC5, MFSD11, RPS29, CXXC5, UQCR11, PKD1P3, PABPC1L, GRAP2, WAC, PRICKLE3, MORF4L1, WDR26, URGCP, NCAM2, MAP4K4, UGGT1,
ATAD3B, ADAM10, ENSA, USP32, IST1, DIAPH3, ARPC4-TTLL3, USP47, LATS1, STRBP, MGAT1, IMMP1L, URI1, GIPC1, RAD9A, MYBL2, ACSL4, DNAJC5, TRRAP, COMMD10, SLC41A1, RAD23B, PARAIL, KIF16B, LINC01748,
KDM1A, PPDPF, KCNJ15, PTBP1, CRTC1, KDM5C, UBE2J1, RNF44, AMFR, P4HA2, POM121C, YTHDC2, LYRM7, PHTF2, RBM26, FBXW11, ARHGEF18, PTH2R, RSF1, SLC25A25, FOXN2, AKR1A1, MRE11, RNF115, FNBP4,
PSPH, TRNAU1AP, PRKRIP1, BRWD1, KANSL1, SPAG5, ZFYVE28, CLASRP, UBXN7, ATP2A2, TUT4, DCAKD, JARID2, NECAP2, TP53INP2, FERMT3, SH3GL3, STAU1, NECTIN2, RAF1, OGT, EOLA2-DT, LINC01203, VKORC1L1, PIEZO1,
SELENON, CAP1, MOB1B, MFN2, ATP6V1G2-DDX39B, DDX55, LNPK, TMEM41B, COMT, AACSP1, HMBOX1, TAF1, MASTL, GTPBP4, KIF2C, RIPOR3, ESRRB, FAM222B, UBQLN2, IQGAP1, WDR45B, JPX, FLNA, LARP1, LSS,
MED13, PDE3B, PTCD3, FLJ46284, TPT1-AS1, MBD6, RALY, IKZF1, MARCHF6, DGCR2, ELOVL5, NIPSNAP2, AFMID, DSN1, LINC00534, SLC38A10, PCGF6, SNAI3-AS1, AURKC, SUMF1, PIK3CA, YWHAG, MED13L, AGPAT3, CMC1,
KLHL23, AP2A2, UCKL1, SSR1, ITGAV, NUP98, HDAC10, HEMGN, DMXL1, PKLR, LIX1L, TM9SF3, AKAP11, ALG13, C20orf96, ATP1B3, KIF2A, ADGRL1, PLD1, LAMA5, UBA6-DT, ATG5, GATAD2B, HLTF, TECR,
GLO1, FTCD, POM121, TMEM143, FMC1-LUC7L2, GUSB, RHEB, ERI3, RPS6KC1, RBMX, UNKL, NCAL1, ZFPM1, DNAAF5, NDUFA10, ARFGEF2, ARHGAP19, ACLY, DNM2, MLLT11, U2AF2, VPS13D, FBXO11, MED25, USP48,
PTBP3, GATA1, CD58, EPB41, OSBPL6, APBA2, QRICH1, SMURF1, EZH2, GPR107, HSPG2, KMT2C, ASB16-AS1, SENP5, SLC9D1, CS, OR51B5, HBG2, MKRN1, SEC13, PPA1, PKN2, PDE4A, NARF-IT1, ATP5F1A,
CALML4, NSD1, QPCTL, LRIG2, COP1, NDUFAF2, MEIOB, BAIAP2L1, PMM2, SAMSN1, AFG3L2, RNF103-CHMP3, ZNF160, TET1, SNHG17, ABL1, MAP2K5, GRB10, MKRN3, MCM3AP, UQCRH, RAI14, NPHP4, KHDRBS1, LINC02882,
CNOT2, SMARCC1, P4HA1, LSM2, ANXA2, ANKRD12, KIF13A, RAB11FIP3, ZNF605, ANKRD28, SMPD4, STT3A, SAFB2, DLG5, E2F3, SCAF1, RRM2, RAB8B, CSNK1G2, PPARD, DSTYK, APTX, ZNF512, MCU, MLXIPL,
C22orf39, FHIT, SUN1, SPPL3, LINC00649, SPPL2B, CTB-1I21.1, VDAC3, SBNO2, URGCP-MRPS24, AGAP1, ILRUN, MRPL21, KDM6A, TM4SF19, RPS10, SPN, UBE2D2, COG5, ZNF146, SPG7, LDLR, UBAC1, NPRL3, ATG13,
MIR497HG, DYNC2I1, LNX2BP, ANKLE2, GABPB1, PACRGL, PUS7, MSH5, PDPR2P, SENP6, OBSCN, ESYT2, LUC7L2, GARS1, FNIP1, FBXW7, ARID3A, TCF12, SSH2, POLR2A, PTK2, MLLT10, PHLPP1, TMEM165, MSH2,
TPRN, SUZ12P1, AP3D1, NDUFV2, PPIL2, VPS13B-DT, LPIN2, PRH1, VPS9D1-AS1, LIN54, KLK1, CUL7, BSDC1, TIA1, OSBPL5, WDR70, TPTEP2-CSNK1E, MECP2, PCBP2, BCL2L1, CNNM2, ARIH1, NUP85, PI4KA, POLH,
DPY30, EFTUD2, PCGF3-AS1, NBEAL1, SMS, C19orf48P, ACAD10, MEMO1, ZNF282, TMEM183A, ZNF320, RAB11B, LINC01036, HM13, SLC2A1-DT, PTPRJ, TMEM164, JMJD1C, EIPR1, DHRSX, FBRS, C21orf58, GATAD2A, NUDT4, ASCC1,
UGDH-AS1, STAT5B, NFIC, UBFD1, NIBAN1, FNDC3B, MBOAT7, AK3, DNAJC6, CRCP, ANXA2R-OT1, DNAJA3, NR6A1, ATXN2, YARS1, PGK1, NUP43, ACAA1, SGMS1, DAP3, AGPAT1, RAB10, AGO2, QPRT, NUP205,
DIDO1, CNST, RRM1, RAB1B, SLC25A25-AS1, DYRK1A, MAGI3, MED18, GABPB1-IT1, RPL13A, ARPC1A, ZC3HC1, DPH1, C6orf89, EIF2B1, NKTR, RPSA, RAB6A, SLC25A33, RPS6KA1, EML4, STIM1, CLSTN1, ESYT1, IRF2,
CHD9, DLG1, ZFAND6, PARD3, ERV3-1, MAP1LC3B, CCDC97, CENATAC-DT, C8orf44-SGK3, ZCCHC7, SSBP4, HDLBP, REXO1, NUP54, ZNF100, ADGRV1, COPA, FNDC3A, NELFB, ORC5, GON4L, RFX2, RER1, ADNP, CAMTA2,
LRRC47, PILRB, FAM178B, XYLB, SREBF2, LINC03009, RAD51-AS1, SCIRT, TUBB4A, CELF1, LUC7L, SEPTIN9, ZNF124, LINC03077, MED16, RASA2, IGF2BP1, GTPBP3, THOC2, CDC25C, SRP9, RAD18, SLC4A2, MIR3681HG, SRP14-DT,
SEL1L3, TRIM52-AS1, GLG1, DTD1, RAB3IL1, CALM3, APOBEC3C, ADK, ESRRA, EXOC6, ZNF26, ANAPC5, RPRD1A, MFSD12, SPC24, USB1, RSL1D1, KDM4B, PSMC4, ARRDC2, FRMD8, PDS5A, SATB2, SYNGAP1, DDX46,
DCP2, TAS2R14, LRCH3, UBE2J2, ELOVL6, NF1, AARSD1, MRPL42, TIAL1, TMA7B, ELOA-AS1, NHSL3, TPTEP2, DIP2B, ST7-OT4, CKAP5, FANCL, ZNF316, MEF2B, DCAF6, NMNAT1, PPP1R18, VHL, RBM4, VIRMA,
SMPD4P1, ZNF644, SLC39A9, EBP, TNRC18, PLEKHB2, TOP2A, SLC27A5, NSUN4, CTBP2, PPP2R2A, CMPK1, EEFSEC, BCR, AGO3, PCGF3, MBD3, GATD1, NSMCE2, TM4SF19-DYNLT2B, ULK1, FUS, PTPN23, NARF, EGFL8,
NUCKS1, SEPTIN7, R3HDM1, LMBRD1, ST3GAL2
